Organism: Homo sapiens
Source: Probes & Drugs

Targets (5):
- ALDH1A1 (aldehyde dehydrogenase 1 family member A1): biochemical pActivity 4.75
- FFP: biochemical pActivity 4.65
- AMPC: biochemical pActivity 4.4
- HPGD (15-hydroxyprostaglandin dehydrogenase): biochemical pActivity 4.85
- TP53 (tumor protein p53): biochemical pActivity 4.95

Compound: PD232741
